Organism: Homo sapiens
Source: Gene Ontology annotations
Aspect: molecular function
Evidence codes: EXP inferred from experiment; IBA biological aspect of ancestor; IDA direct assay; IEA electronic annotation; IMP mutant phenotype; ISS sequence or structural similarity; TAS traceable author statement

Genes annotated directly (11):
- AGK (acylglycerol kinase): enables, IDA PMID:15939762; IEA; IBA
- DGKA: enables, IDA PMID:15544348; IDA PMID:18004883; IDA PMID:2175712; IDA (has input 1,2-diacyl-sn-glycerol; has output 1,2-diacyl-sn-glycerol 3-phosphate; part of diacylglycerol metabolic process; part of carbohydrate phosphorylation; part of glycerolipid metabolic process) PMID:22627129; 3 more
- DGKB: enables, EXP PMID:11719522; IDA (part of lipid phosphorylation) PMID:11719522; IDA (part of glycerolipid metabolic process; has input 1-O-palmityl-2-acetyl-sn-glycerol; part of carbohydrate phosphorylation) PMID:22627129; TAS; 2 more
- DGKD: enables, IDA PMID:12200442; IDA PMID:17880279; IDA PMID:23949095; TAS PMID:8626538; 3 more
- DGKE: enables, IDA PMID:15544348; IDA PMID:18004883; IDA PMID:19744926; EXP PMID:21477596; 5 more
- DGKG: enables, IDA (part of glycerolipid metabolic process; has input 1-O-palmityl-2-acetyl-sn-glycerol; part of carbohydrate phosphorylation) PMID:22627129; IDA PMID:8034597; TAS; IEA; 1 more
- DGKH: enables, IMP PMID:12810723; IDA (part of phosphatidic acid metabolic process) PMID:23949095; TAS; IEA; 2 more
- DGKI: enables, EXP PMID:23949095; IDA (has input 1,2-dioleoyl-sn-glycerol; has input 1-stearoyl-2-arachidonoyl-sn-glycerol; part of lipid phosphorylation) PMID:9830018; TAS; IEA; 1 more
- DGKK: enables, IDA PMID:16210324; EXP PMID:23949095; TAS; IEA; 1 more
- DGKQ: enables, IDA PMID:10066731; IDA (part of diacylglycerol metabolic process; part of lipid phosphorylation; has input 1,2-diacyl-sn-glycerol) PMID:11309392; EXP PMID:15164764; IDA PMID:15632189; 8 more
- DGKZ: enables, IDA PMID:15544348; IDA PMID:16286473; IDA PMID:18004883; IDA PMID:19744926; 8 more

GO term: ATP-dependent diacylglycerol kinase activity
Catalysis of the reaction: a 1,2-diacyl-sn-glycerol + ATP = a 1,2-diacyl-sn-glycero-3-phosphate + ADP + H+.
Identifier: GO:0004143
Synonyms: diacylglycerol kinase activity (ATP)
Parent terms: is a lipid kinase activity; is a phosphotransferase activity, alcohol group as acceptor
